microRNA set: regulation of arachidonic acid secretion (GO:0090237)
Species: Rattus norvegicus
Database: miEAA, GO Annotations indirect mature

microRNAs (1):
rno-miR-542-3p
